Organism: Gallus gallus
Source: Gene Ontology annotations
Aspect: biological process
Evidence codes: IBA biological aspect of ancestor; IEA electronic annotation

Genes annotated directly (1):
- MT-CO2: involved in, IBA

Genes annotated directly: involved in, IEA (5):
- MT-ND4
- MT-ND4L
- MT-ND5
- ND5 (NADH dehydrogenase subunit 5)
- NDUFS1 (NADH:ubiquinone oxidoreductase core subunit S1)

Further genes annotated to more specific terms (49):
- A0A1L1RQ94
- NDUFA11 (NADH:ubiquinone oxidoreductase subunit A11)
- A0A8V0YFA0
- UQCR10 (ubiquinol-cytochrome c reductase, complex III subunit X)
- NDUFB2 (NADH:ubiquinone oxidoreductase subunit B2)
- NDUFB3 (NADH:ubiquinone oxidoreductase subunit B3)
- NDUFA8 (NADH:ubiquinone oxidoreductase subunit A8)
- MT-ND6
- NDUFV2 (NADH:ubiquinone oxidoreductase core subunit V2)
- COX6A1 (cytochrome c oxidase subunit 6A1)
- COX6C (cytochrome c oxidase subunit 6C)
- NDUFB9 (NADH:ubiquinone oxidoreductase subunit B9)
- CYTB (cytochrome b)
- UQCRB (ubiquinol-cytochrome c reductase binding protein)
- NDUFS6 (NADH:ubiquinone oxidoreductase subunit S6)
- MT-ND1
- MT-ND3
- UQCRHL (ubiquinol-cytochrome c reductase hinge protein like)
- A0A8V0ZUL9
- MT-ND2
- NDUFB8 (NADH:ubiquinone oxidoreductase subunit B8)
- UQCRFS1 (ubiquinol-cytochrome c reductase, Rieske iron-sulfur polypeptide 1)
- COX5B (cytochrome c oxidase subunit 5B)
- COX5A (cytochrome c oxidase subunit 5A)
- NDUFS7 (NADH:ubiquinone oxidoreductase core subunit S7)
- NDUFS8 (NADH:ubiquinone oxidoreductase core subunit S8)
- NDUFB6 (NADH:ubiquinone oxidoreductase subunit B6)
- NDUFS2 (NADH:ubiquinone oxidoreductase core subunit S2)
- UQCR11 (ubiquinol-cytochrome c reductase, complex III subunit XI)
- SDHD (succinate dehydrogenase complex subunit D)
- COX7C (cytochrome c oxidase subunit 7C)
- SDHC (succinate dehydrogenase complex subunit C)
- COX7A2L (cytochrome c oxidase subunit 7A2 like)
- COX8A (cytochrome c oxidase subunit 8A)
- COX4I1 (cytochrome c oxidase subunit 4I1)
- NDUFA10 (NADH:ubiquinone oxidoreductase subunit A10)
- COX7A2 (cytochrome c oxidase subunit 7A2)
- MT-CO3
- CYCS (cytochrome c, somatic)
- MT-CYB
- COX7B (cytochrome c oxidase subunit 7B)
- NDUFS3 (NADH:ubiquinone oxidoreductase core subunit S3)
- NDUFV1 (NADH:ubiquinone oxidoreductase core subunit V1)
- UQCRQ (ubiquinol-cytochrome c reductase complex III subunit VII)
- ND2 (NADH dehydrogenase subunit 2)
- NDUFV3 (NADH:ubiquinone oxidoreductase subunit V3)
- NDUFC2 (NADH dehydrogenase (ubiquinone) 1, subcomplex unknown, 2, 14.5kDa)
- SDHA (succinate dehydrogenase complex flavoprotein subunit A)
- A0A3Q3AUQ1

GO term: ATP synthesis coupled electron transport
The transfer of electrons through a series of electron donors and acceptors, generating energy that is ultimately used for synthesis of ATP.
Identifier: GO:0042773
Parent terms: is a respiratory electron transport chain; part of oxidative phosphorylation
Child terms with annotated genes: mitochondrial ATP synthesis coupled electron transport (53)
